Organism: Arabidopsis thaliana
Source: Gene Ontology annotations
Aspect: molecular function
Evidence codes: IBA biological aspect of ancestor; IEA electronic annotation; ISS sequence or structural similarity

Genes annotated directly (2):
- AT2G07695: contributes to, IBA | enables, IEA
- At2g07695: contributes to, IBA | enables, IEA

Genes annotated directly: contributes to, IBA (4):
COX6B, AT4G28060, AT5G57815, AT1G32710

Genes annotated directly: contributes to, IBA | enables, IEA; ISS (4):
COX3, AT2G07687, cox2, cox1

GO term: cytochrome-c oxidase activity
Catalysis of the reaction: 4 Fe(II)-[cytochrome c] + O2 + 8 H+(in) = 4 Fe(III)-[cytochrome c] + 2 H2O + 4 H+(out).
Identifier: GO:0004129
Synonyms: cytochrome c oxidase activity
Parent terms: is a electron transfer activity; is a proton transmembrane transporter activity; is a oxidoreduction-driven active transmembrane transporter activity; is a oxidoreductase activity, acting on a heme group of donors; is a active monoatomic ion transmembrane transporter activity
